# renal absorption

Organism: Homo sapiens
Source: Harmonizome dataset GO Biological Process Annotations 2023
Set type: biological process
Association: gene-biological process associations from curated gene annotations
Measurement: association by literature curation

A renal system process in which water, ions, glucose and proteins are taken up from the collecting ducts, glomerulus and proximal and distal loops of the nephron. In non-mammalian species, absorption may occur in related structures (e.g. protein absorption is observed in nephrocytes in Drosophila, see PMID:23264686). (Gene Ontology, GO_0070293)

Genes (19):
- AKR1C3 (aldo-keto reductase family 1 member C3)
- CLCNKA (chloride voltage-gated channel Ka)
- CLCNKB (chloride voltage-gated channel Kb)
- CLDN4 (claudin 4)
- GSN (gelsolin)
- HAS2 (hyaluronan synthase 2)
- HBB (hemoglobin subunit beta)
- HNF1A (HNF1 homeobox A)
- HYAL2 (hyaluronidase 2)
- KCNQ1 (potassium voltage-gated channel subfamily Q member 1)
- KLHL3 (kelch like family member 3)
- MAGED2 (MAGE family member D2)
- NHERF1 (NHERF family PDZ scaffold protein 1)
- SGK1 (serum/glucocorticoid regulated kinase 1)
- SLC15A2 (solute carrier family 15 member 2)
- SLC5A1 (solute carrier family 5 member 1)
- SLC5A2 (solute carrier family 5 member 2)
- SLC6A18 (solute carrier family 6 member 18)
- WNK4 (WNK lysine deficient protein kinase 4)

Link: http://amigo.geneontology.org/amigo/term/GO_0070293
